GO term: vitamin transmembrane transport
Species: Mus musculus
Database: Gene Ontology annotations
Description: The process in which a vitamin is transported across a membrane. A vitamin is one of a number of unrelated organic substances that occur in many foods in small amounts and that are necessary in trace amounts for the normal metabolic functioning of the body.
Identifier: GO:0035461
Synonyms: vitamin membrane transport
Parent terms: is a vitamin transport; is a transmembrane transport
Child terms with annotated genes: L-ascorbic acid transmembrane transport (3); pantothenate transmembrane transport (1); thiamine transmembrane transport (8); vitamin A import into cell (2); folate transmembrane transport (5); biotin import across plasma membrane (2)
Aspect: biological process
Evidence codes: IEA electronic annotation; ISO sequence orthology

Genes annotated directly (3):
- Gc (vitamin D binding protein): involved in, IEA
- Lmbrd1 (LMBR1 domain containing 1): involved in, IEA
- Scarb1 (scavenger receptor class B, member 1): involved in, IEA; ISO

Further genes annotated to more specific terms (20):
- Stra6l (STRA6-like)
- Slc27a1 (solute carrier family 27 (fatty acid transporter), member 1)
- Slc5a6 (solute carrier family 5 (sodium-dependent vitamin transporter), member 6)
- Slc44a4 (solute carrier family 44, member 4)
- Slc47a1 (solute carrier family 47, member 1)
- Slc19a2 (solute carrier family 19 (thiamine transporter), member 2)
- Slc19a3 (solute carrier family 19, member 3)
- Slc25a19 (solute carrier family 25 (mitochondrial thiamine pyrophosphate carrier), member 19)
- Slc46a1 (solute carrier family 46, member 1)
- Slc22a2 (solute carrier family 22 (organic cation transporter), member 2)
- Slc23a1 (solute carrier family 23 (nucleobase transporters), member 1)
- Selenon (selenoprotein N)
- Slc19a1 (solute carrier family 19 (folate transporter), member 1)
- Slc25a32 (solute carrier family 25, member 32)
- Slc47a2 (solute carrier family 47, member 2)
- Rbp4 (retinol binding protein 4, plasma)
- Lrp2 (low density lipoprotein receptor-related protein 2)
- Abcc5 (ATP-binding cassette, sub-family C member 5)
- Slc22a1 (solute carrier family 22 (organic cation transporter), member 1)
- Slc23a2 (solute carrier family 23 (nucleobase transporters), member 2)
